Organism: Rattus norvegicus
Source: Gene Ontology annotations
Aspect: biological process
Evidence codes: IBA biological aspect of ancestor; IDA direct assay; IEA electronic annotation; ISO sequence orthology; ISS sequence or structural similarity

Genes annotated directly (5):
- Pex14 (peroxisomal biogenesis factor 14): involved in, IDA PMID:19122147; IEA; IBA; ISO
- Pex39 (peroxisomal biogenesis factor 39): involved in, ISO
- Pex13 (peroxisomal biogenesis factor 13): acts upstream of or within, ISO | involved in, IEA; ISS; IBA; ISO
- Pex5l (peroxisomal biogenesis factor 5-like): involved in, IBA
- Pex5 (peroxisomal biogenesis factor 5): involved in, IBA; ISO

GO term: protein import into peroxisome matrix, docking
The process in which a complex formed of a peroxisome targeting sequence (PTS) receptor bound to a PTS-bearing protein docks with translocation machinery in the peroxisomal membrane.
Identifier: GO:0016560
Synonyms: peroxisome matrix protein import, docking; protein docking during peroxisome matrix protein import; protein docking during protein import into peroxisome matrix; protein docking during protein transport into peroxisome matrix; protein transport into peroxisome matrix, docking
Parent terms: is a intracellular protein localization; part of protein import into peroxisome matrix
